Organism: Sus scrofa
Source: Gene Ontology annotations
Aspect: biological process
Evidence codes: IBA biological aspect of ancestor; IDA direct assay; IEA electronic annotation; ISS sequence or structural similarity

Genes annotated directly (5):
- C1QTNF12 (C1q and TNF related 12): involved in, IBA
- ERFE (erythroferrone): involved in, IBA
- IGF1 (insulin like growth factor 1): involved in, ISS
- PTH (parathyroid hormone): involved in, ISS; IEA
- RLN2 (relaxin 2): involved in, IDA PMID:16926527

Genes annotated directly: involved in, IEA (9):
CAPN10, FGF19, INS, IRS1, IRS2, NFE2L2, POU4F2, PRKCI, PTPN11

GO term: positive regulation of D-glucose import across plasma membrane
Any process that activates or increases the frequency, rate or extent of the import of the hexose monosaccharide glucose into a cell.
Identifier: GO:0046326
Synonyms: positive regulation of glucose import; positive regulation of glucose uptake; up regulation of glucose import; up-regulation of glucose import; upregulation of glucose import
Parent terms: is a positive regulation of D-glucose transmembrane transport; is a regulation of D-glucose import across plasma membrane
Regulates: positively regulates D-glucose import across plasma membrane
